Organism: Homo sapiens
Source: MSigDB 2026.2.Hs, GO biological process

Members (25):
NIPBL, IFT122, FUZ, PRICKLE1, ANKRD11, ZNF281, TGFB1, TGFB3, STRA6, RAB3GAP1, RRAS, ATP6AP2, MYH3, CLDN5, TBX1, PTPN11, CRISPLD1, GREM2, OFD1, CRISPLD2, MSX1, SSBP3, SKI, TGFB2, EP300

Gene list: GOBP_BODY_MORPHOGENESIS
body morphogenesis
Exact source: GO:0010171
